Gene class: Single cell expression cluster 26: Keratinocytes - Keratinization
Species: Homo sapiens
Database: Human Protein Atlas

Genes (102):
- DR1 (down-regulator of transcription 1)
- ERRFI1 (ERBB receptor feedback inhibitor 1)
- NIPAL4 (NIPA like domain containing 4)
- EIF6 (eukaryotic translation initiation factor 6)
- TLCD3A (TLC domain containing 3A)
- NKX1-2 (NK1 homeobox 2)
- IL20 (interleukin 20)
- TIMM8A (translocase of inner mitochondrial membrane 8A)
- GREP1 (glycine rich extracellular protein 1)
- LCE1C (late cornified envelope 1C)
- NFRKB (nuclear factor related to kappaB binding protein)
- KRT32 (keratin 32)
- KRT9 (keratin 9)
- LGALS7B (galectin 7B)
- KLC3 (kinesin light chain 3)
- DMKN (dermokine)
- DDB2 (damage specific DNA binding protein 2)
- POLR1G (RNA polymerase I subunit G)
- RNF126 (ring finger protein 126)
- CNOT12 (CCR4-NOT transcription complex subunit 12)
- DST (dystonin)
- MED30 (mediator complex subunit 30)
- TP53AIP1 (tumor protein p53 regulated apoptosis inducing protein 1)
- KLK8 (kallikrein related peptidase 8)
- SLC10A6 (solute carrier family 10 member 6)
- CDH3 (cadherin 3)
- IRX4 (iroquois homeobox 4)
- FBXO46 (F-box protein 46)
- SOX15 (SRY-box transcription factor 15)
- MMP10 (matrix metallopeptidase 10)
- RPS10-NUDT3 (RPS10-NUDT3 readthrough)
- OLFM2 (olfactomedin 2)
- KRT17 (keratin 17)
- SMIM13 (small integral membrane protein 13)
- KTN1 (kinectin 1)
- TMA7B (translation machinery associated 7 homolog B)
- IGFL3 (IGF like family member 3)
- CTR9 (CTR9 component of Paf1/RNA polymerase II complex)
- HDAC2 (histone deacetylase 2)
- ISOC1 (isochorismatase domain containing 1)
- UBALD1 (UBA like domain containing 1)
- KRT10 (keratin 10)
- GRB7 (growth factor receptor bound protein 7)
- ADORA2B (adenosine A2b receptor)
- ANXA8 (annexin A8)
- HOXC12 (homeobox C12)
- KCNJ18 (potassium inwardly rectifying channel subfamily J member 18)
- UCN2 (urocortin 2)
- SERPINB12 (serpin family B member 12)
- ASB6 (ankyrin repeat and SOCS box containing 6)
- MIB2 (MIB E3 ubiquitin protein ligase 2)
- SDR42E1 (short chain dehydrogenase/reductase family 42E, member 1)
- CCL27 (C-C motif chemokine ligand 27)
- FRRS1 (ferric chelate reductase 1)
- ENSG00000259132
- CCER2 (coiled-coil glutamate rich protein 2)
- ATG101 (autophagy related 101)
- KRT15 (keratin 15)
- PTGFRN (prostaglandin F2 receptor inhibitor)
- ATP2B4 (ATPase plasma membrane Ca2+ transporting 4)
- KRT14 (keratin 14)
- DUSP11 (dual specificity phosphatase 11)
- SLC38A2 (solute carrier family 38 member 2)
- YWHAG (tyrosine 3-monooxygenase/tryptophan 5-monooxygenase activation protein gamma)
- GSDMC (gasdermin C)
- DRAP1 (DR1 associated protein 1)
- ZXDB (zinc finger X-linked duplicated B)
- KRT2 (keratin 2)
- SIK1 (salt inducible kinase 1)
- HOXC13 (homeobox C13)
- PHF13 (PHD finger protein 13)
- BNC1 (basonuclin zinc finger protein 1)
- SERPINA12 (serpin family A member 12)
- RNF227 (ring finger protein 227)
- ADRB2 (adrenoceptor beta 2)
- TRIP6 (thyroid hormone receptor interactor 6)
- HRAS (HRas proto-oncogene, GTPase)
- EPPK1 (epiplakin 1)
- COL7A1 (collagen type VII alpha 1 chain)
- CASP14 (caspase 14)
- PLEK2 (pleckstrin 2)
- MED21 (mediator complex subunit 21)
- EXOC6B (exocyst complex component 6B)
- WFDC5 (WAP four-disulfide core domain 5)
- KRT1 (keratin 1)
- SLC35F2 (solute carrier family 35 member F2)
- KRT77 (keratin 77)
- SACK1F (scaffolding CK1 anchoring protein F)
- DLK2 (delta like non-canonical Notch ligand 2)
- CLEC2A (C-type lectin domain family 2 member A)
- DSC1 (desmocollin 1)
- ALDH3A2 (aldehyde dehydrogenase 3 family member A2)
- ZNG1B (Zn regulated GTPase metalloprotein activator 1B)
- DUSP7 (dual specificity phosphatase 7)
- TNS4 (tensin 4)
- SACK1G (scaffolding CK1 anchoring protein G)
- MAPKBP1 (mitogen-activated protein kinase binding protein 1)
- AIRIM (AFG2 interacting ribosome maturation factor)
- KPLCE (KPRP N-terminal and LCE C-terminal like protein)
- HAS3 (hyaluronan synthase 3)
- EIF1AX (eukaryotic translation initiation factor 1A X-linked)
- LRRC42 (leucine rich repeat containing 42)
